Disease: Chronic thromboembolic pulmonary hypertension
Species: Homo sapiens
Database: DisGeNET, all sources
UMLS: C2363973
Class: Disease or Syndrome

Score below 0.1, mostly text-mined (76):
PAH BMPR2 CPB2 EDN1 FOXO1 HLA-B AGT ALB BCL2 DST CASP3 CD6 CD34 CD40LG CDH5 CRP ACE DGCR EPHA2 F2R F3 F5 F8 FCGR3A FCGR3B
MTOR HGF HIF1A HLA-DPB1 HP HTR2A ICAM1 CXCL10 KDR NAA10 MGP MMP2 MPO MUC6 NCAM1 NFKBIL1 NOS3 NPPB PAFAH1B1 PDGFRB PECAM1 PPIA PTGIR PTGIS REN
CCL2 SLC6A4 SPP1 TBX1 TERC TGFB1 TGFBR1 THBD TNF PDE5A PROM1 ADIPOQ ROCK2 CTPP PDPN ADAMTS13 NOX1 NOX4 PHAX EXD2 COPD MIRLET7B MIR940 MIR942 MIR759
MIR3148
